Organism: Homo sapiens
Source: DisGeNET, curated associations
Class: Disease or Syndrome

Associated genes (5):
- APOE (apolipoprotein E): score 0.40; CTD; 2 papers
- NOS3 (nitric oxide synthase 3): score 0.40; CTD; 1 papers
- KL (klotho): score 0.40; CTD; 1 papers
- SERPINA1 (serpin family A member 1): score 0.31; CTD; 1 papers
- GSTA4 (glutathione S-transferase alpha 4): score 0.30; CTD; 2 papers

Disease: Arteriosclerosis
UMLS: C0003850
